Organism: Rattus norvegicus
Source: miEAA, miRWalk GO mature

microRNAs (1):
- rno-miR-122-5p

microRNA set: GO0006941 striated muscle contraction
